Gene set: KPNB1
Organism: Homo sapiens
Source: Harmonizome dataset MSigDB Cancer Gene Co-expression Modules
Set type: co-expressed gene
Association: gene-gene associations by co-expression of genes across collections of microarray samples
Measurement: gene expression by microarray or RNA-seq
karyopherin (importin) beta 1. Nucleocytoplasmic transport, a signal- and energy-dependent process, takes place through nuclear pore complexes embedded in the nuclear envelope. The import of proteins containing a nuclear localization signal (NLS) requires the NLS import receptor, a heterodimer of importin alpha and beta subunits also known as karyopherins. Importin alpha binds the NLS-containing cargo in the cytoplasm and importin beta docks the complex at the cytoplasmic side of the nuclear pore complex. In the presence of nucleoside triphosphates and the small GTP binding protein Ran, the complex moves into the nuclear pore complex and the importin subunits dissociate. Importin alpha enters the nucleoplasm with its passenger protein and importin beta remains at the pore. Interactions between importin beta and the FG repeats of nucleoporins are essential in translocation through the pore complex. The protein encoded by this gene is a member of the importin beta family. Two transcript variants encoding different isoforms have been found for this gene. [provided by RefSeq, Feb 2013] (NCBI Entrez Gene Database, 3837)
Link: http://www.broadinstitute.org/gsea/msigdb/cards/GNF2_KPNB1

Genes (72):
AIMP1 BUB3 CEP57 CNOT7 COPS2 CPSF6 DARS1 DDX18 DDX47 DHX15 EED EIF3D ELAC2 EXOSC8 FBL HDAC1 HNRNPA3 HNRNPF HNRNPK HNRNPM HNRNPR HNRNPU IFT25 KHDRBS1 KPNB1
LAS1L MAGOH MAP3K4 NAA15 NAE1 NOC3L NOL11 NOP14 NUCLEOLIN NUP153 PABPN1 PDS5A PPIH PRPF31 PRPF40A PSIP1 PSMA1 PUM3 RBMX RNF138 RTRAF SF3B2 SFPQ SKIC8 SMARCA5
SMC3 SNRNP200 SNRPD3 SNRPE SRP54 SRSF1 SRSF10 SRSF3 SRSF7 SSBP1 SUZ12 SYNCRIP TARDBP TOPBP1 TPR TSN U2SURP UQCRC2 USP1 XRCC5 ZBTB1 ZC3H15
